Organism: Homo sapiens
Source: Harmonizome dataset GeneRIF Biological Term Annotations
Set type: biological term
Association: gene-biological term associations from literature-supported statements describing functions of genes
Measurement: association by literature curation

Genes (33):
- MEFV (MEFV innate immunity regulator, pyrin)
- CALCA (calcitonin related polypeptide alpha)
- GSTP1 (glutathione S-transferase pi 1)
- TGFB1 (transforming growth factor beta 1)
- IFNG (interferon gamma)
- SOD2 (superoxide dismutase 2)
- AZU1 (azurocidin 1)
- IL17A (interleukin 17A)
- CXCL5 (C-X-C motif chemokine ligand 5)
- MMP9 (matrix metallopeptidase 9)
- XRCC1 (X-ray repair cross complementing 1)
- NANOS2 (nanos C2HC-type zinc finger 2)
- IL1B (interleukin 1 beta)
- TNF (tumor necrosis factor)
- VEGFA (vascular endothelial growth factor A)
- CCL17 (C-C motif chemokine ligand 17)
- LTA (lymphotoxin alpha)
- CCL5 (C-C motif chemokine ligand 5)
- ADH1B (alcohol dehydrogenase 1B (class I), beta polypeptide)
- ERCC2 (ERCC excision repair 2, TFIIH core complex helicase subunit)
- IL1RN (interleukin 1 receptor antagonist)
- TLR9 (toll like receptor 9)
- IL6 (interleukin 6)
- NOS3 (nitric oxide synthase 3)
- MC1R (melanocortin 1 receptor)
- FDFT1 (farnesyl-diphosphate farnesyltransferase 1)
- GSTA1 (glutathione S-transferase alpha 1)
- MIF (macrophage migration inhibitory factor)
- XRCC3 (X-ray repair cross complementing 3)
- NOS1 (nitric oxide synthase 1)
- ATM (ATM serine/threonine kinase)
- CTSB (cathepsin B)
- SELE (selectin E)

Set: erythema
Redness of the skin, caused by hyperemia of the capillaries in the lower layers of the skin. (Human Phenotype Ontology, HP_0010783)
